GO term: porphyrin-containing compound biosynthetic process
Species: Candida albicans SC5314
Database: Gene Ontology annotations
Description: The chemical reactions and pathways resulting in the formation of any member of a large group of derivatives or analogs of porphyrin. Porphyrin consists of a ring of four pyrrole nuclei linked each to the next at their alpha positions through a methine group.
Identifier: GO:0006779
Parent terms: is a porphyrin-containing compound metabolic process; is a tetrapyrrole biosynthetic process
Child terms with annotated genes: uroporphyrinogen III biosynthetic process (1); heme biosynthetic process (10)
Aspect: biological process
Evidence codes: IEA electronic annotation

Genes annotated directly (2):
- CAALFM_C210860CA (uroporphyrinogen decarboxylase): acts upstream of or within, IEA
- HEM13 (coproporphyrinogen oxidase): acts upstream of or within, IEA

Further genes annotated to more specific terms (10):
HEM15 HEM4 HEM1 COX15 CAALFM_C502040WA HEM14 HEM3 HEM2 MET8 MET1
